# Ectopic Neuron MP:0011723

Organism: Mus musculus
Source: Enrichr library MGI Mammalian Phenotype Level 4 2024
Set type: genes associated with a phenotype
Resource: http://www.informatics.jax.org/

Genes (10):
- Dcc (DCC netrin 1 receptor)
- Arfgef2 (ARF guanine nucleotide exchange factor 2)
- B4gat1 (beta-1,4-glucuronyltransferase 1)
- Crppa (CDP-L-ribitol pyrophosphorylase A)
- Eml1 (echinoderm microtubule associated protein like 1)
- Fkrp (fukutin related protein)
- Foxc1 (forkhead box C1)
- Marcks (myristoylated alanine rich protein kinase C substrate)
- Ntn5 (netrin 5)
- Strada (STE20-related kinase adaptor alpha)
